Gene list: TFAP2C
Species: Homo sapiens
Database: Enrichr library Enrichr Submissions TF-Gene Coocurrence
Set type: genes that most often occur with a transcription factor in gene lists submitted by users
Resource: http://amp.pharm.mssm.edu/Enrichr

Genes (299):
ABCA1, ADAMTS1, ADM, AHNAK, AHR, ALCAM, ALDH1A3, ANXA1, ANXA2, AQP3, ARID5B, ASS1, ATF3, ATP1B1, AURKB, BAMBI, BCL11A, BCL6, BHLHE40, BMP2, BMP4, BMP7, BRCA1, BTG1, BTG2,
CADM1, CAV1, CCN1, CCN2, CCND1, CCND2, CD44, CD9, CDH1, CDH3, CDK1, CDK6, CDKN1A, CEBPB, CEBPD, CELSR1, CEMIP2, CHEK2, CITED2, CLDN1, CLDN4, CLU, COBL, COL1A1, COL4A1,
COL5A1, CRABP2, CSTB, CXCL12, CXCR4, CYP1B1, DDIT4, DDR2, DKK1, DLC1, DPYSL2, DSP, DUSP1, DUSP4, DUSP5, DUSP6, EFEMP1, EFNA1, EFNA2, EFNA5, EFNB2, EGFR, EGLN3, EGR1, EGR2,
EGR3, EHF, ELF3, EMP1, EMP2, ENC1, EOMES, EPAS1, EPCAM, EPHA2, EPHA4, ERBB3, ERRFI1, ESR1, ESRP1, ETS1, ETS2, ETV1, ETV4, ETV5, F2RL1, F3, FANCA, FBXO32, FGFR1,
FGFR2, FGFR3, FHL2, FN1, FOS, FOSL1, FOSL2, FOXA1, FOXC1, FST, FZD9, GADD45B, GATA2, GATA3, GATA6, GDF15, GJA1, GLI2, GPRC5A, GRHL2, GSN, HES1, HEY1, HHAT, HMOX1,
HOOK1, HOOK2, HSPB1, HSPB8, ID1, ID2, ID3, ID4, IER3, IFITM1, IGFBP2, IGFBP3, IGFBP5, INHBB, IRF1, IRS2, IRX3, ITGA6, ITGB4, JAG1, JUN, JUNB, JUP, KCNMA1, KIT,
KLF4, KLF5, KLF6, KLF9, KRT18, KRT19, KRT7, KRT8, LAMC2, LEF1, LGALS3, LGALSL, LHX2, LOXL2, LPAR1, LRATD2, LRIG1, MAF, MAFB, MEIS2, MGLL, MKI67, MLF2, MLPH, MSX2,
MT2A, MYB, MYBL2, MYC, MYCN, MYOF, NAV2, NCOA3, NDRG1, NEDD9, NFIA, NFIB, NFKBIA, NOTCH1, NR2F2, NR3C1, NR4A2, NR5A2, NRP1, NUAK1, OSER1, PAX6, PBX1, PCDH7, PCDHB16,
PDGFA, PERP, PFKFB3, PHLDA1, PIK3R1, PITX2, PLK2, PLPP3, PMAIP1, PMEPA1, PMP22, POLR1G, PPARG, PRDM1, PREX1, PRG2, PRKCSH, PRNP, PRSS23, PSAT1, PTGS2, PTP4A3, PXDN, RAB31, RBM47,
RGS2, RHOB, RND3, RRM2, RUNX1, S100A10, S100A6, SAT1, SDC1, SDC4, SEMA3C, SERPINB8, SERPINE1, SERPINE2, SFN, SFRP1, SGK1, SHISA2, SIX1, SLC2A1, SLC2A3, SLC7A11, SLC7A5, SLIT2, SMAD3,
SMIM29, SNAI2, SOCS2, SOCS3, SOX11, SOX2, SOX4, SOX9, SPARC, SPOCK1, SPP1, SPRY2, STAT1, STAT3, STC2, SULF2, TACSTD2, TBX3, TCF4, TCF7L2, TFAP2A, TGFA, TGFBI, TGIF1, TGM2,
THBS1, TIMP3, TINAGL1, TM4SF1, TNC, TNS3, TOB1, TOP2A, TPBG, TPM1, TRIB1, TRPS1, TWIST1, TXNIP, VCAN, VEGFA, VIM, VSIG2, WNT5A, WNT7B, XBP1, ZFP36, ZFP36L1, ZIC2
